SIAH1 (Homo sapiens): relations recorded in curated interaction databases

SIAH1 interacts with AAR2 (BioGRID) [PMID 28515276]; AASDHPPT (IntAct/BioGRID) [PMID 25416956]; AFF1 (BioGRID/HPRD) [PMID 15221006]; AFF4 (IntAct/BioGRID/HPRD) [PMID 16189514, 25416956]; AIMP2 (BioGRID) [PMID 31792442, 32315177]; APC (IntAct/BioGRID/HPRD) [PMID 11389840, 25241761]; APLP2 (IntAct) [PMID 32814053]; APP (IntAct) [PMID 32814053]; AQP1 (IntAct/BioGRID) [PMID 25416956]; ARMC9 (IntAct/BioGRID) [PMID 25416956]; ATN1 (IntAct/BioGRID/HPRD) [PMID 16713569, 21988832, 32814053]; ATXN1 (IntAct) [PMID 32814053]; ATXN7 (IntAct/BioGRID) [PMID 21078624]; AXIN1 (BioGRID) [PMID 26871637, 28546513]; AXIN2 (BioGRID) [PMID 28546513]; BAG1 (BioGRID/HPRD) [PMID 9582267, 12421809]; BAG3 (IntAct/BioGRID) [PMID 32296183]; BAG4 (IntAct/BioGRID) [PMID 32296183]; BCL6 (IntAct/BioGRID) [PMID 25416956]; CACYBP (IntAct/BioGRID/HPRD) [PMID 11389839, 12421809, 16085652, 20181957, 22295074, 23208506 and 2 more]; CAPG (IntAct/BioGRID) [PMID 25416956]; CCDC198 (IntAct/BioGRID) [PMID 25416956]; CCDC6 (BioGRID) [PMID 35705526]; CCNT1 (BioGRID) [PMID 35524561]; CDC23 (IntAct/BioGRID) [PMID 25416956].
SIAH1 interacts with CDC34 (IntAct/BioGRID) [PMID 25416956]; CDK5R1 (IntAct/BioGRID) [PMID 25416956]; CDKN1B (BioGRID) [PMID 29024247]; CEP135 (IntAct) [PMID 35709258]; COL26A1 (IntAct) [PMID 32814053]; COPS5 (BioGRID) [PMID 24882689]; CPSF1 (BioGRID) [PMID 35402071]; CSNK1D (IntAct) [PMID 32814053]; CTNNB1 (BioGRID) [PMID 20181957, 24882689, 27871173, 28481365, 32671611]; CUL3 (BioGRID) [PMID 35563538]; DAB1 (BioGRID/HPRD) [PMID 12646221]; DAZAP2 (BioGRID) [PMID 33591310]; DCC (BIND/IntAct/BioGRID/HPRD) [PMID 9334332, 9858595, 31413325]; DDX41 (IntAct/BioGRID) [PMID 25416956]; DISC1 (IntAct) [PMID 31413325]; DLD (IntAct/BioGRID) [PMID 26186194, 28514442, 33961781]; DNAJC15 (IntAct/BioGRID) [PMID 25416956]; DNALI1 (IntAct/BioGRID) [PMID 25416956]; EEF1D (IntAct/BioGRID) [PMID 21633900, 21988832, 25416956]; EIF3J (HPRD) [PMID 9822659]; ELL2 (BioGRID) [PMID 22483617, 32479599]; EXOC3-AS1 (IntAct/BioGRID) [PMID 25416956]; EXOC3L2 (IntAct/BioGRID) [PMID 28514442, 33961781]; FAM90A1 (IntAct/BioGRID) [PMID 25416956]; FLI1 (IntAct/BioGRID) [PMID 25416956].
SIAH1 interacts with FLT3 (BioGRID) [PMID 20508617]; FYN (BioGRID) [PMID 33961781]; FZD9 (BioGRID) [PMID 25416956]; GAPDH (BioGRID/HPRD) [PMID 15951807, 22534308, 23027902, 25391652, 26438826]; GDPD5 (IntAct/BioGRID) [PMID 25416956]; GNPDA1 (HPRD) [PMID 15163637]; GRM5 (BioGRID) [PMID 23152621]; H4C1 (IntAct/BioGRID) [PMID 25416956]; H4C11 (IntAct/BioGRID) [PMID 25416956]; H4C12 (IntAct/BioGRID) [PMID 25416956]; H4C13 (IntAct/BioGRID) [PMID 25416956]; H4C14 (IntAct/BioGRID) [PMID 25416956]; H4C15 (IntAct/BioGRID) [PMID 25416956]; H4C16 (IntAct/BioGRID) [PMID 25416956]; H4C2 (IntAct/BioGRID) [PMID 25416956]; H4C3 (IntAct/BioGRID) [PMID 25416956]; H4C4 (IntAct/BioGRID) [PMID 25416956]; H4C5 (IntAct/BioGRID) [PMID 25416956]; H4C6 (IntAct/BioGRID) [PMID 25416956]; H4C8 (IntAct/BioGRID) [PMID 25416956]; H4C9 (IntAct/BioGRID) [PMID 25416956]; HCFC1 (BioGRID) [PMID 32479599]; HCFC2 (BioGRID) [PMID 32479599]; HERPUD1 (BioGRID) [PMID 20604806]; HIF1AN (BioGRID) [PMID 18280659].
SIAH1 interacts with HIPK1 (BioGRID) [PMID 19250734]; HIPK2 (BioGRID) [PMID 18536714, 19043406, 19250734, 23503458, 33591310]; HIPK3 (IntAct/BioGRID/HPRD) [PMID 15231748]; HTT (BioGRID) [PMID 16492755]; INHA (IntAct/BioGRID) [PMID 25416956, 25910212]; IQCN (IntAct/BioGRID) [PMID 25416956]; ITSN1 (IntAct) [PMID 35914814]; JSRP1 (IntAct/BioGRID) [PMID 26186194, 28514442, 33961781]; KATNAL1 (IntAct/BioGRID) [PMID 25416956]; KCNJ10 (IntAct/BioGRID) [PMID 25416956]; KGD4 (BioGRID) [PMID 33961781]; KHDRBS3 (IntAct/BioGRID) [PMID 15163637, 16189514, 23208506]; KIAA0319L (IntAct/BioGRID) [PMID 25416956]; KIAA1217 (IntAct/BioGRID) [PMID 25416956]; KIF1B (IntAct/BioGRID) [PMID 25416956]; KIF22 (BioGRID/HPRD) [PMID 11146551]; KIFC3 (IntAct/BioGRID) [PMID 25416956]; KLF10 (BioGRID) [PMID 12072443, 25728284]; KLK6 (IntAct) [PMID 32814053]; LACTB2 (IntAct/BioGRID) [PMID 25416956]; LANCL2 (IntAct/BioGRID) [PMID 32296183]; LATS2 (BioGRID) [PMID 25587023]; LMNA (BioGRID) [PMID 24623722]; M1AP (IntAct/BioGRID) [PMID 32296183]; MAB21L1 (IntAct/BioGRID) [PMID 25416956].
SIAH1 interacts with MAP3K5 (BioGRID) [PMID 25391652]; MAPK12 (IntAct/BioGRID) [PMID 25416956]; MAPKBP1 (IntAct/BioGRID) [PMID 25416956]; MAPRE3 (IntAct/BioGRID) [PMID 19696028, 32296183]; MCM2 (BioGRID) [PMID 25963833]; MOB3C (IntAct/BioGRID) [PMID 25416956]; MTIF3 (IntAct/BioGRID) [PMID 25416956]; MX1 (IntAct/BioGRID) [PMID 25416956]; MYD88 (IntAct/BioGRID) [PMID 21988832, 32117091]; NANOS2 (BioGRID) [PMID 30269240]; NANOS3 (BioGRID) [PMID 30269240]; NCOR1 (IntAct) [PMID 32814053]; NECTIN2 (IntAct/BioGRID) [PMID 25416956]; NELFA (IntAct/BioGRID) [PMID 25416956]; NGFR (BioGRID) [PMID 30081046]; NHERF2 (IntAct/HPRD) [PMID 12421809]; NOL6 (IntAct/BioGRID) [PMID 25416956]; NOTCH1 (BioGRID) [PMID 35961388]; NPM1 (BioGRID) [PMID 18073335, 23027902]; NTAQ1 (IntAct/BioGRID) [PMID 25416956]; NUMB (IntAct/BioGRID/HPRD) [PMID 11752454, 21988832]; NUMBL (BioGRID) [PMID 21988832]; OGDHL (BioGRID) [PMID 33961781]; OPRD1 (BioGRID) [PMID 23840749]; OPRK1 (IntAct/BioGRID) [PMID 23840749].
SIAH1 interacts with OPRM1 (IntAct/BioGRID) [PMID 23840749]; OTUB2 (IntAct/BioGRID) [PMID 25416956]; PARD3 (BioGRID) [PMID 21109632]; PARD6B (IntAct/BioGRID) [PMID 27107012]; PCM1 (BioGRID) [PMID 35705526]; PEG10 (IntAct/BioGRID/HPRD) [PMID 12810624, 25416956]; PEG3 (BioGRID/HPRD) [PMID 10681424]; PFKM (IntAct/BioGRID) [PMID 25416956]; PHC1 (BioGRID) [PMID 25416956]; PHC2 (IntAct/BioGRID) [PMID 20471960, 21516116, 21988832, 25416956]; PIAS1 (BioGRID) [PMID 17533377, 27485016]; PIAS2 (BioGRID) [PMID 17533377]; PIAS3 (BioGRID) [PMID 17533377]; PIH1D1 (BioGRID) [PMID 28515276]; PIMREG (IntAct/BioGRID) [PMID 26871637]; PINK1 (BioGRID) [PMID 36307912]; PKD1 (BioGRID/HPRD) [PMID 15284290]; PKHD1 (BioGRID) [PMID 21109632]; PLCE1 (BioGRID) [PMID 17998205]; PML (BioGRID) [PMID 18073335]; POU2AF1 (IntAct/BioGRID/HPRD) [PMID 11483517, 11483518]; PRPF31 (IntAct/BioGRID) [PMID 25416956, 25910212]; PRR20A (BioGRID) [PMID 25416956, 28514442, 32296183, 33961781]; PRR20B (BioGRID) [PMID 25416956, 28514442, 32296183, 33961781]; PRR20C (IntAct/BioGRID) [PMID 25416956, 28514442, 32296183, 33961781].
SIAH1 interacts with PRR20D (IntAct/BioGRID) [PMID 25416956, 28514442, 32296183, 33961781]; PRR20E (IntAct/BioGRID) [PMID 25416956, 28514442, 32296183, 33961781]; PSMC5 (BioGRID) [PMID 20479273]; PSMC6 (BioGRID) [PMID 20479273]; PTPMT1 (IntAct/BioGRID) [PMID 25416956]; PUF60 (IntAct/BioGRID) [PMID 21516116, 21988832, 23208506, 25416956]; PUM1 (BioGRID) [PMID 30269240]; PUM2 (BioGRID) [PMID 30269240]; PYGB (IntAct/BioGRID) [PMID 25416956]; QRICH1 (IntAct/BioGRID) [PMID 25416956]; RAB33A (IntAct/BioGRID) [PMID 25416956]; RAB33B (IntAct/BioGRID) [PMID 32296183]; RAD51AP1 (IntAct/BioGRID) [PMID 25416956, 32296183]; RAD54L2 (IntAct/BioGRID) [PMID 25416956]; RAPH1 (BioGRID) [PMID 21988832]; RARA (BioGRID) [PMID 18073335, 23027902]; RBBP8 (BioGRID/HPRD) [PMID 14654780, 26387952]; RET (BioGRID) [PMID 35705526]; RIGI (BioGRID) [PMID 32513696]; RLIM (BioGRID) [PMID 18073335]; RNF2 (BioGRID) [PMID 22493164]; RPL27A (BioGRID) [PMID 25416956]; RPS19BP1 (IntAct/BioGRID) [PMID 25416956]; RUNX1 (BioGRID) [PMID 18073335]; RXRB (IntAct/BioGRID) [PMID 26871637].
SIAH1 interacts with SDCBP (IntAct/BioGRID) [PMID 25416956]; SEPTIN4 (IntAct/BioGRID) [PMID 21185211]; SFMBT2 (IntAct/BioGRID) [PMID 32296183]; SH3RF1 (BioGRID/HPRD) [PMID 16230351]; SH3RF2 (BioGRID) [PMID 33961781]; SHLD3 (IntAct) [PMID 29656893]; SIAH2 (IntAct/BioGRID) [PMID 16899216, 26186194, 28514442, 33961781]; SIAH3 (BioGRID) [PMID 36307912]; SKP1 (HPRD) [PMID 11389839]; SNCA (BioGRID) [PMID 18065497, 18070888, 19224863, 27334109]; SNCAIP (BioGRID/HPRD) [PMID 14506261, 15064394]; SNX3 (BioGRID) [PMID 33961781]; SPATA4 (IntAct/BioGRID) [PMID 25416956]; SPATC1L (IntAct/BioGRID) [PMID 25416956]; STAT3 (BioGRID) [PMID 21988832, 27871173]; SYP (BioGRID/HPRD) [PMID 11786535, 25755825]; SYT7 (IntAct/BioGRID) [PMID 25416956]; TARDBP (IntAct) [PMID 32814053]; TBC1D22B (IntAct/BioGRID) [PMID 25416956]; TBL1X (BioGRID/HPRD) [PMID 11389839]; TERF2 (BioGRID) [PMID 21057505, 35261172]; TFDP1 (BioGRID) [PMID 21988832]; TMEM43 (IntAct/BioGRID) [PMID 25416956, 25910212]; TNK2 (BioGRID) [PMID 21988832, 23208506]; TOLLIP (IntAct/BioGRID) [PMID 25416956].
SIAH1 interacts with TP53BP2 (IntAct/BioGRID) [PMID 21988832, 25416956]; TP73 (IntAct/DIP) [PMID 25774835]; TRAF4 (BioGRID) [PMID 32671611]; TRIB3 (BioGRID) [PMID 18276110]; TRIM23 (IntAct/BioGRID) [PMID 25416956]; TRIM27 (IntAct/BioGRID) [PMID 25416956]; TRIM7 (IntAct/BioGRID) [PMID 25416956]; TRIM8 (IntAct/BioGRID) [PMID 22493164]; TUBA1A (HPRD) [PMID 11146551]; TUBA1B (HPRD) [PMID 11146551]; TUBA3C (HPRD) [PMID 11146551]; TUBA3D (HPRD) [PMID 11146551]; TUBA4A (HPRD) [PMID 11146551]; TUBA8 (HPRD) [PMID 11146551]; TXN (IntAct/BioGRID) [PMID 21988832]; UBE2D1 (IntAct/BioGRID/HPRD) [PMID 11389839, 18070888, 18298843, 19549727, 20181957]; UBE2D2 (IntAct/BioGRID) [PMID 18536714, 19224863, 19549727, 19690564, 33591310]; UBE2D3 (IntAct/BioGRID) [PMID 17420721, 19250734, 19549727, 19690564, 22483617]; UBE2D4 (IntAct/BioGRID) [PMID 19690564]; UBE2E2 (BioGRID) [PMID 18065497, 18073335]; UBE2E3 (BioGRID) [PMID 11389839]; UBE2I (BIND/BioGRID) [PMID 9334332, 17533377]; UBE2K (IntAct/BioGRID) [PMID 19549727, 25416956, 32814053]; UBE2L6 (BioGRID) [PMID 18073335]; UBE2N (IntAct/BioGRID) [PMID 19549727].
SIAH1 interacts with UBE2V2 (IntAct/BioGRID) [PMID 19549727]; UPP2 (IntAct/BioGRID) [PMID 25416956, 26871637]; USP19 (BioGRID) [PMID 22128162, 23500468, 27776223, 33961781]; UXT (IntAct/BioGRID) [PMID 25416956]; VAV1 (BioGRID) [PMID 10207103]; XIAP (IntAct/BioGRID) [PMID 21185211, 35580525]; YAP1 (BioGRID) [PMID 35723276]; YBX1 (BioGRID) [PMID 35273154]; ZBP1 (BioGRID) [PMID 25416956]; ZCCHC10 (IntAct/BioGRID) [PMID 25416956]; ZCCHC13 (IntAct/BioGRID) [PMID 25416956]; ZFYVE21 (IntAct/BioGRID) [PMID 25416956]; ZMAT3 (IntAct/BioGRID) [PMID 25416956]; ZNF148 (IntAct/BioGRID) [PMID 25416956]; ZNF512B (IntAct/BioGRID) [PMID 25416956]; ZNF671 (BioGRID) [PMID 25416956]; ZYX (BioGRID) [PMID 21248071].
SIAH1 is in a complex with CACYBP (CORUM) [PMID 11389839]; SKP1 (CORUM) [PMID 11389839]; TBL1X (CORUM) [PMID 11389839].